Organism: Gallus gallus
Source: miEAA, miRBase Seed family mature

microRNAs (2):
gga-miR-103-3p gga-miR-107-3p

microRNA set: GCAGCAU
